Disease: developmental and epileptic encephalopathy 116
Species: Xenopus laevis
Database: Alliance of Genome Resources disease annotations
Description: A developmental and epileptic encephalopathy characterized by severe developmental delay, seizures, and white matter abnormalities but normal plasma and cerebrospinal fluid biochemistry that has material basis in heterozygous mutation in the GLUL gene on chromosome 1q25.3.
Identifier: DOID:0070545
Synonyms: DEE116; GLUTAMINE SYNTHETASE STABILIZATION DISORDER
Parent terms: is a autosomal dominant disease; is a developmental and epileptic encephalopathy; is a amino acid metabolic disorder
Evidence codes: IEA electronic annotation

Associated genes (2):
- glul.S (glutamate-ammonia ligase S homeolog): implicated via orthology, IEA based on GLUL (Hsa)
- glul.L (glutamate-ammonia ligase L homeolog): implicated via orthology, IEA based on GLUL (Hsa)
